3-deoxy-7-phosphoheptulonate synthase activity
Arabidopsis thaliana, Gene Ontology annotations

Catalysis of the reaction: D-erythrose 4-phosphate + H2O + phosphoenolpyruvate = 7-phospho-2-dehydro-3-deoxy-D-arabino-heptonate + phosphate.

Identifier: GO:0003849
Synonyms: 2-dehydro-3-deoxyphosphoheptonate aldolase activity
Parent terms: is a transferase activity, transferring alkyl or aryl (other than methyl) groups
Aspect: molecular function
Evidence codes: IBA biological aspect of ancestor; IDA direct assay; IEA electronic annotation; TAS traceable author statement

Genes annotated directly (3):
- DHS1 (3-deoxy-D-arabino-heptulosonate 7-phosphate synthase 1): enables, IDA PMID:12177500; TAS PMID:9539444; IEA; IBA
- DHS2 (3-deoxy-d-arabino-heptulosonate 7-phosphate synthase): enables, IEA; IBA
- AT1G22410 (Class-II DAHP synthetase family protein): enables, IEA; IBA
